Organism: Homo sapiens
Source: miEAA, NPInter mature

microRNAs (1):
- hsa-miR-106a-3p

microRNA set: C12orf47
